Ritscher-Schinzel syndrome
Xenopus tropicalis, Alliance of Genome Resources disease annotations

A syndrome characterized by craniofacial (prominent occiputal and forehead, hypertelorism, ocular coloboma, cleft palate), cerebellar (Dandy-Walker malformation, cerebellar vermis hypoplasia) and cardiac (tetralogy of Fallot, atrial and ventricular septal defects) anomalies.

Identifier: DOID:0060565
Synonyms: 3C syndrome; CCC dysplasia; craniocerebellocardiac dysplasia; Dandy-Walker-like malformation with atrioventricular septal defect; RTSC
Parent terms: is a monogenic disease; is a atrial heart septal defect; is a Dandy-Walker syndrome; is a Multiple Abnormalities; is a Craniofacial Abnormalities
Child terms with annotated genes: Ritscher-Schinzel syndrome 1 (1); Ritscher-Schinzel syndrome 2 (1)
Evidence codes: IEA electronic annotation

Associated genes (2):
- dpysl5 (dihydropyrimidinase like 5): implicated via orthology, IEA based on DPYSL5 (Hsa)
- vps35l (VPS35 endosomal protein sorting factor like): implicated via orthology, IEA based on VPS35L (Hsa), Vps35l (Mmu)

Further genes annotated to more specific terms (2):
- ccdc22 (coiled-coil domain containing 22)
- washc5 (WASH complex subunit 5)
